Organism: Homo sapiens
Source: miEAA, NPInter mature

microRNAs (23):
- hsa-miR-106a-3p
- hsa-miR-106b-3p
- hsa-miR-18a-3p
- hsa-miR-18b-5p
- hsa-miR-20b-3p
- hsa-miR-302a-3p
- hsa-miR-302b-3p
- hsa-miR-302d-3p
- hsa-miR-302e
- hsa-miR-330-3p
- hsa-miR-372-3p
- hsa-miR-373-3p
- hsa-miR-4735-5p
- hsa-miR-519d-3p
- hsa-miR-520a-5p
- hsa-miR-520b-3p
- hsa-miR-520c-3p
- hsa-miR-520d-5p
- hsa-miR-520e-3p
- hsa-miR-520f-3p
- hsa-miR-526b-3p
- hsa-miR-6835-3p
- hsa-miR-93-3p

microRNA set: NONHSAG052422
